Organism: Homo sapiens
Source: miEAA, NPInter mature

microRNAs (34):
- hsa-miR-557
- hsa-miR-30b-3p
- hsa-miR-19b-1-5p
- hsa-miR-590-3p
- hsa-miR-16-1-3p
- hsa-miR-548g-3p
- hsa-miR-3163
- hsa-miR-545-3p
- hsa-miR-9-3p
- hsa-miR-30c-1-3p
- hsa-miR-142-3p
- hsa-miR-190a-5p
- hsa-miR-196a-3p
- hsa-miR-30d-3p
- hsa-miR-3124-5p
- hsa-miR-29b-1-5p
- hsa-miR-1244
- hsa-miR-196b-3p
- hsa-miR-29b-2-5p
- hsa-miR-190b-5p
- hsa-miR-659-3p
- hsa-miR-298
- hsa-miR-218-1-3p
- hsa-miR-615-3p
- hsa-miR-30e-3p
- hsa-miR-19b-2-5p
- hsa-miR-507
- hsa-miR-450b-3p
- hsa-miR-129-2-3p
- hsa-miR-19a-3p
- hsa-miR-20b-3p
- hsa-miR-93-3p
- hsa-miR-30a-3p
- hsa-miR-1207-3p

microRNA set: ACTN1
